Relations of Homo sapiens FKBP1B in curated interaction databases, through Pathway Commons

FKBP1B interacts with ADAMTSL4 (IntAct/BioGRID) [PMID 25416956]; AGL (BioGRID) [PMID 26344197]; BMPR1A (BioGRID) [PMID 15351706]; BMPR1B (BIND) [PMID 15761153]; CALM1 (IntAct) [PMID 19332786, 23233753]; CALM2 (IntAct) [PMID 19332786, 23233753]; CALM3 (IntAct) [PMID 19332786, 23233753]; CAMK2D (IntAct/BioGRID) [PMID 25416956]; DDAH2 (BioGRID) [PMID 26344197]; ENO1 (BioGRID) [PMID 26344197]; ENO2 (BioGRID) [PMID 26344197]; ENO3 (BioGRID) [PMID 26344197]; FABP5 (BioGRID) [PMID 26344197]; FKBP1A (IntAct) [PMID 11237759]; GLOD4 (BioGRID) [PMID 26344197]; GMCL1 (IntAct/BioGRID) [PMID 25416956]; GMPPB (BioGRID) [PMID 26344197]; GSTO1 (BioGRID) [PMID 26344197]; HINT1 (BioGRID) [PMID 26344197]; HRC (IntAct) [PMID 24805197]; HSD17B10 (BioGRID) [PMID 26344197]; ITPA (BioGRID) [PMID 26344197]; KRT31 (IntAct/BioGRID) [PMID 25416956, 32296183]; KRT40 (IntAct/BioGRID) [PMID 25416956]; KRTAP1-1 (IntAct/BioGRID) [PMID 32296183].
FKBP1B interacts with NME2 (BioGRID) [PMID 26344197]; PIN1 (BioGRID) [PMID 26344197]; REL (IntAct/BioGRID) [PMID 25416956, 32296183]; RYR2 (IntAct/BioGRID/HPRD) [PMID 10830164, 11237759, 12446682, 21262961, 23233753]; RYR3 (BioGRID) [PMID 11598113]; SOD1 (BioGRID) [PMID 26344197]; SRI (IntAct) [PMID 33060591]; TAGLN (BioGRID) [PMID 26344197]; TAGLN2 (BioGRID) [PMID 26344197]; TAGLN3 (BioGRID) [PMID 26344197]; TGFBR1 (BIND/BioGRID) [PMID 15761153, 16049346]; TRIM69 (IntAct/BioGRID) [PMID 25416956, 32296183].